# glycolate biosynthetic process

Organism: Danio rerio
Source: Gene Ontology annotations
Aspect: biological process
Evidence codes: IBA biological aspect of ancestor

The chemical reactions and pathways resulting in the formation of glycolate, the anion of hydroxyethanoic acid (glycolic acid).

Genes annotated directly (1):
- park7 (parkinson protein 7): involved in, IBA

Identifier: GO:0046295
Synonyms: glycolate anabolism; glycolate biosynthesis; glycolate formation; glycolate synthesis
Parent terms: is a glycolate metabolic process; is a primary alcohol biosynthetic process; is a monocarboxylic acid biosynthetic process
